Organism: Homo sapiens
Source: miEAA, NPInter mature

microRNAs (30):
hsa-miR-101-3p, hsa-miR-106a-3p, hsa-miR-125a-3p, hsa-miR-125b-5p, hsa-miR-1298-5p, hsa-miR-132-3p, hsa-miR-138-2-3p, hsa-miR-139-3p, hsa-miR-144-3p, hsa-miR-151a-3p, hsa-miR-212-5p, hsa-miR-217-5p, hsa-miR-25-3p, hsa-miR-3163, hsa-miR-34b-3p, hsa-miR-361-3p, hsa-miR-362-5p, hsa-miR-363-5p, hsa-miR-367-3p, hsa-miR-382-3p, hsa-miR-4261, hsa-miR-493-3p, hsa-miR-513b-5p, hsa-miR-582-3p, hsa-miR-665,
hsa-miR-668-3p, hsa-miR-877-3p, hsa-miR-890, hsa-miR-92a-1-5p, hsa-miR-92b-3p

microRNA set: PMM2
